Gene set: PECAM -> SP1 Signaling
Species: Homo sapiens
Database: Enrichr library Elsevier Pathway Collection
Set type: genes taking part in a curated pathway
Resource: http://www.transgene.ru/disease-pathways/

Genes (11):
- GRB2 (growth factor receptor bound protein 2)
- LCK (LCK proto-oncogene, Src family tyrosine kinase)
- MAP2K1 (mitogen-activated protein kinase kinase 1)
- MAP2K2 (mitogen-activated protein kinase kinase 2)
- MAPK1 (mitogen-activated protein kinase 1)
- MAPK3 (mitogen-activated protein kinase 3)
- PECAM1 (platelet and endothelial cell adhesion molecule 1)
- PTPN11 (protein tyrosine phosphatase non-receptor type 11)
- RAF1 (Raf-1 proto-oncogene, serine/threonine kinase)
- SOS1 (SOS Ras/Rac guanine nucleotide exchange factor 1)
- SP1 (Sp1 transcription factor)
